microRNA set: UQCR10
Species: Homo sapiens
Database: miEAA, miRTarBase mature

microRNAs (10):
- hsa-miR-15a-3p
- hsa-miR-221-3p
- hsa-miR-339-5p
- hsa-miR-3667-5p
- hsa-miR-4717-5p
- hsa-miR-5195-5p
- hsa-miR-548ao-3p
- hsa-miR-5704
- hsa-miR-6846-3p
- hsa-miR-99a-5p
